# Norrie disease

Organism: Rattus norvegicus
Source: Alliance of Genome Resources disease annotations
Evidence codes: IEA electronic annotation

A syndrome characterized by degenerative and proliferative changes of the neuroretina resulting in congenital blindness along with progressive mental disorders in about 50% of patients and sensorineural deafness in about 33% of patients, and that has material basis in mutation in the NDP gene on chromosome Xp11.

Associated genes (2):
- Fzd4 (frizzled class receptor 4): implicated via orthology, IEA based on Fzd4 (Mmu)
- Ndp (norrin cystine knot growth factor NDP): implicated via orthology, IEA based on NDP (Hsa), Ndp (Mmu)

Identifier: DOID:0060844
Synonyms: Anderson-Warburg syndrome; atrophia bulborum hereditaria; Congenital Progressive Oculo-Acoustico-Cerebral Degeneration; Episkopi blindness; Fetal Iritis Syndrome; ND
Parent terms: is a West syndrome; is a X-linked recessive disease; is a blindness; is a nervous system disease
